GO term: 6-phosphofructokinase activity
Species: Arabidopsis thaliana
Database: Gene Ontology annotations
Description: Catalysis of the reaction: ATP + D-fructose-6-phosphate = ADP + D-fructose 1,6-bisphosphate.
Identifier: GO:0003872
Synonyms: 6-phosphofructokinase reduction
Parent terms: is a phosphofructokinase activity
Aspect: molecular function
Evidence codes: IBA biological aspect of ancestor; IDA direct assay; IEA electronic annotation; ISS sequence or structural similarity

Genes annotated directly (7):
- PFK1 (phosphofructokinase 1): enables, IDA PMID:17485088; IEA; IBA
- PFK2 (phosphofructokinase 2): enables, IEA; IBA; ISS PMID:17485088
- PFK3 (phosphofructokinase 3): enables, IDA PMID:17485088; IEA; IBA
- PFK4 (phosphofructokinase 4): enables, IDA PMID:17485088; IEA; IBA
- PFK5 (phosphofructokinase 5): enables, IEA; IBA; ISS PMID:17485088
- PFK6 (phosphofructokinase 6): enables, IDA PMID:17485088; IEA; IBA
- PFK7 (phosphofructokinase 7): enables, IDA PMID:17485088; IEA; IBA

Genes annotated directly: enables, IEA (4):
MEE51, AT1G20950, AT1G12000, AT1G76550
